Organism: Drosophila melanogaster
Source: Gene Ontology annotations
Aspect: molecular function
Evidence codes: IDA direct assay

Genes annotated directly (3):
- dmGlut (Dietary and metabolic glutamate transporter): enables, IDA PMID:21728998
- GC1 (Glutamate Carrier 1): enables, IDA PMID:23850633
- GC2 (Glutamate Carrier 2): enables, IDA PMID:23850633

GO term: high-affinity L-glutamate transmembrane transporter activity
Enables the transfer of glutamate from one side of a membrane to the other. In high-affinity transport the transporter is able to bind the solute even if it is only present at very low concentrations.
Identifier: GO:0005314
Parent terms: is a L-glutamate transmembrane transporter activity; is a glutamate:sodium symporter activity
